# resistance to chemicals: decreased (gefitinib)

Organism: Saccharomyces cerevisiae S288C
Source: Saccharomyces Genome Database phenotype annotations

Genes whose perturbation gives this phenotype (2):
- SLM1 (phosphatidylinositol 4,5-bisphosphate-binding protein): null, homozygous diploid, systematic mutation set PMID:24360837
- TDA10 (putative ATP-dependent kinase): null, heterozygous diploid, systematic mutation set PMID:24360837

Parent terms: is a resistance to chemicals: decreased
